Organism: Homo sapiens
Source: Harmonizome dataset Pathway Commons Protein-Protein Interactions
Set type: interacting protein
Association: protein-protein associations from low-throughput or high-throughput protein-protein interaction data
Measurement: association by data aggregation

Genes (591):
MYBBP1A, SCYL2, NUP93, HAUS7, POLR3E, CASTOR3P, GTF2I, BID, SF3B3, MACF1, EP400, HDAC2, ELF2, RNF8, TRIM33, CDC16, SMARCE1, U2SURP, CDC73, TAF15, ANXA11, SUPT16H, EIF2D, NF1, FANCI,
EXOC7, ENAH, PSMD1, KAT5, DSP, CDC27, NUDC, SNX12, TNPO1, RTCB, TRIM21, TFPT, PSMC5, ABCF1, TRRAP, DNM2, FHOD1, RBM4, HNRNPM, SNRPD3, EPS8L2, H2AC1, NUP107, PLK1, FRMD4A,
PTBP3, DCTN2, PSMD13, ARGLU1, PFDN1, PELO, ANAPC7, CCNB1, NUF2, NSUN5, DYNC1LI1, UBE2M, BRD7, PSTPIP2, KNL1, PRPF8, MDN1, WDR33, BUB1, XPO5, KDM1A, BRD8, TRAP1, ROCK2, ARFIP1,
SEPTIN9, RUVBL1, LYL1, EXOC4, EIF3I, MPP2, ECT2, CDC20, EPPK1, UBC, UBTF, ING1, CCT4, CCT2, RBBP7, SPTAN1, RPL24, SMARCC1, CCT3, HDAC1, PSMD2, GCN1, BAZ1A, TAF1, TMPO,
EDC4, TMOD3, DDX42, EPC1, ARID1A, COPB2, RSL1D1, CCT6A, H2AC7, SMAD2, ANXA7, KIF11, RPL22, SSBP2, GTPBP1, RCOR1, EIF2B4, KHDRBS1, EIF4A3, GOLGB1, MAP2K4, GTF3C5, MATR3, TANC2, CCT5,
COPS5, LRRC40, DEPDC7, FUS, SYMPK, SSRP1, SEC24C, LMNA, PRPF6, H2AC20, TUBA1C, H2AZ1, PICALM, HSP90AB1, TRIP13, CNOT12, IQGAP1, MED12L, PSMD3, EEF1A1, HSPA1B, CSTF3, CCT8, SMC4, SNRPA,
STAG2, NUDT21, CBFA2T3, MTREX, ZC3HC1, SNRNP200, BUB3, BTAF1, SMARCB1, SFI1, NUMA1, NPM1, PSMC3, U2AF1, ETF1, LRWD1, PRKDC, DDX39B, EIF5B, YWHAE, BUB1B, HELLS, PRPF19, HSPA12A, EXOC5,
SENP3, UPF1, ETV6, SRP54, MRE11, NFKB2, SF3B1, SRSF1, FEN1, H4C6, EIF2S3, PRPF3, CBX1, EIF4G2, TUBB, GPS2, MSH6, DDX41, DDX17, HNRNPF, SPTBN1, SREK1, XRN2, ACTR6, LRRC1,
UBL4A, COPG1, STAB1, SF3A1, TPR, RPL13, NSF, INO80B, TLN1, CHD1L, MSH2, SKIL, RFC2, ELAVL1, ERCC6L, H2AC19, SCAF8, RNF17, SRP72, SEC23A, EXOSC10, H2AC6, PPM1D, INTS6, YAF2,
RBMX, MTA3, PPP2R1A, YLPM1, GATAD2A, ANAPC1, H2AC12, ANAPC2, CHERP, SNRPA1, RANGAP1, PUM1, GULP1, CNOT1, TACC1, KPNA2, RXRB, USO1, SSBP4, ORC3, EHD4, HUWE1, TAF5L, STAT3, NCAPD2,
SHROOM3, EIF4A1, RFC3, DDX19A, RPS13, PFKP, ARHGEF1, CKAP5, CHD8, SMARCA2, CTNNA1, NACC1, ADNP, EPB41L3, GNB3, HSPA1L, MBD3, CNOT3, DDX39A, GEMIN4, UMPS, TUBB4B, PARP1, PAK4, MAP7,
SMAD4, H2AC4, OXSR1, RUNX1, RANBP2, SART1, CPSF2, SMCHD1, ERVK-19, LIMS1, NIPBL, MORF4L1, SMC2, KIF4A, SCRIB, TUBA4A, GNAS, STK24, DIDO1, USP10, SMN2, HSP90AA1, PDLIM7, GSDME, COPA,
USP24, SRCAP, HSPA6, MEAF6, RAD50, KPNB1, SPEN, INO80C, SNRNP70, EIF4A2, COPG2, CNOT10, TRMT1L, DMAP1, IPO5, VIM, PLEC, DDX6, SSUH2, TSG101, RBBP5, TNFAIP2, POLR3D, INTS1, VPS33B,
NFRKB, CPSF3, AFG2A, ING3, NBN, TRUB1, CHEK1, HSPA8, RNF32-DT, U2AF2, SMC3, HECW2, WRNIP1, UBN1, POLD1, LENG9, TACC2, IPO9, MYO15B, BRD4, MTA2, CHD4, ACTR5, PSMC6, INTS3,
HDLBP, H2AC25, CCT7, RAVER1, HNRNPC, TUBG1, RBM7, INO80E, ERAL1, SFPQ, SMARCC2, DOCK8, SMARCA5, KANSL1, GEMIN6, ANLN, SSBP3, TCP1, CWC15, VPS36, RPS6KA4, RALY, NAT10, TBL1XR1, SIN3A,
NIBAN2, CARD10, EIF3B, MED12, ZNF638, HSPA5, PSMC4, ELP1, ORC2, IPO7, HSPB1, FANCD2, AHNAK, ACTL6A, CBX8, MARK2, VPS51, PFKM, EAF1, ERCC1, THAP1, INTS8, SNAPC4, HSPD1, H2AC21,
CBX3, EPC2, CAPZA1, SUGT1, EIF3G, RPL31, BAZ2A, MED4, ILF2, RSF1, RFC5, PTBP2, DDB1, EHD1, ZNHIT1, AURKB, INO80, CAPG, PSMC2, EXOC2, RUNX1T1, SNRNP40, SRSF4, EFTUD2, RAD18,
DDX19B, ABCF3, VPS72, DYNC1H1, UNC45A, SEH1L, DOCK5, PARVA, SRRM1, ACTR8, PRP4K, TUBGCP3, H2AC13, ARHGEF2, MVP, TIAL1, UBE2N, TUBGCP2, LDB1, VPS33A, BZW1, SRP68, LYN, POLR1C, NRG1,
RBM39, LMO7, SF3A3, SNW1, HNRNPU, HLTF, RFC4, EHMT1, CLINT1, FAF1, PLRG1, PARVB, NONO, MAGEE2, PHGDH, LAS1L, HIRA, BRD2, RIF1, RPS6KB2, DRG1, UBA5, SMARCA4, RUVBL2, TUBGCP4,
DDX3X, AP1B1, ZBTB7C, NCAPH, RACGAP1, UBE2S, CUL1, HIP1R, THRAP3, CBFA2T2, SMARCAD1, MLLT10, ACTR1A, USP39, SMARCD1, MYC, SHC1, CSE1L, TCF12, TCF4, FASN, NRF1, PSMD11, DNM1L, SRSF7,
PNN, E2F1, KIF21A, GAPDH, PCNT, PKN2, SNRPD1, HBS1L, EWSR1, CDK9, NDC80, DNAJA1, MYH9, TFAP2B, RBM17, DTYMK, MORF4L2, MED16, HIC2, PCBP1, HNRNPA2B1, TWF1, ARCN1, NUP155, MAP2K7,
DDX5, HNRNPK, NELFB, GMPS, TARDBP, BAZ1B, ACTR2, RPLP0, RFX1, BRD3, HSP90B1, BCAS2, PPFIA1, PPP1CA, AKAP8, CDC5L, TPX2, SAP30, SNX2, PBRM1, MYCN, DYNC1LI2, TCF3, ITPK1, CPSF7,
PRCC, TDP1, TAL1, SMC1A, RBM45, PSMC1, H2AC14, ACTB, DDX47, CTNND1, SUMO1, CLASP1, WDR18, DIAPH1, MAD1L1, PSMD12, FERMT1, UCHL5, HNRNPH1, COPB1, PLSCR4, GTF3C2, SETX, BCLAF1, MELK,
SNRPE, TRIM28, TLN2, PCBP2, CDC23, RFX5, NCOR1, RBBP4, UPF2, CDKN2AIP, KIF2C, RNF130, MRGBP, SF3A2, PTBP1, SF3B2

Set: YEATS4
YEATS domain containing 4. The protein encoded by this gene is found in the nucleoli. It has high sequence homology to human MLLT1, and yeast and human MLLT3 proteins. Both MLLT1 and MLLT3 proteins belong to a class of transcription factors, indicating that the encoded protein might also represent a transcription factor. This protein is thought to be required for RNA transcription. This gene has been shown to be amplified in tumors. Alternative splicing results in multiple transcript variants encoding different isoforms. [provided by RefSeq, Jul 2014] (NCBI Entrez Gene Database, 8089)
Link: http://www.ncbi.nlm.nih.gov/gene/8089
